Organism: Homo sapiens
Source: Gene Ontology annotations
Aspect: molecular function
Evidence codes: IDA direct assay; IEA electronic annotation

Genes annotated directly (1):
- PUS7: enables, IDA PMID:34718722; IEA

GO term: tRNA pseudouridine(13) synthase activity
Catalysis of the reaction: uridine(13) in tRNA = pseudouridine(13) in tRNA.
Identifier: GO:0160150
Parent terms: is a tRNA pseudouridine synthase activity
